GO term: establishment of planar polarity
Species: Sus scrofa
Database: Gene Ontology annotations
Description: Coordinated organization of groups of cells in the plane of an epithelium, such that they all orient to similar coordinates.
Identifier: GO:0001736
Parent terms: is a establishment of tissue polarity; part of morphogenesis of a polarized epithelium
Child terms with annotated genes: establishment of planar polarity of embryonic epithelium (1); microtubule cytoskeleton organization involved in establishment of planar polarity (2)
Aspect: biological process
Evidence codes: IBA biological aspect of ancestor; IEA electronic annotation

Genes annotated directly (3):
- CELSR1 (cadherin EGF LAG seven-pass G-type receptor 1): involved in, IEA
- INTU (inturned planar cell polarity protein): involved in, IEA
- VANGL2 (VANGL planar cell polarity protein 2): involved in, IBA; IEA

Further genes annotated to more specific terms (2):
- BRSK1 (BR serine/threonine kinase 1)
- PAFAH1B1 (platelet activating factor acetylhydrolase 1b regulatory subunit 1)
